Organism: Homo sapiens
Source: miEAA, miRTarBase mature

microRNAs (2):
hsa-miR-19a-3p, hsa-miR-19b-3p

microRNA set: BRD9
